disorder
Homo sapiens, Harmonizome dataset GeneRIF Biological Term Annotations

Set type: biological term
Association: gene-biological term associations from literature-supported statements describing functions of genes
Measurement: association by literature curation

Genes (1010):
NEUROG1 KRT10 GABRR1 LRP8 BCHE SLITRK1 IL2 F3 GCH1 SYNE1 RORA GRM2 RAD51C INPP1 PHF3 ERAP2 SLC4A11 AHI1 NRGN MEFV GABBR1 ALG8 CYP2D6 FKBP4 OPN5
CALY COL10A1 SMN1 MAN2C1 SLC17A6 ZAP70 CTNNB1 SNTA1 PRTG VAMP2 SLC40A1 PDE4A NOS3 GOSR2 NOS1 CRLF1 SOX9 GSR ARNT2 DYNC2H1 VSX1 PAPPA2 RFX4 GRIN1 TOM1
STXBP5L PPARGC1B PLOD3 EHD3 ACVRL1 FAR1 GSK3B PYGM DLL4 SLC1A2 NTF4 DCDC2 KCNK2 NR1D2 GFI1B ANK3 S100B STX1A NCAN CNR1 AUTS2 DMD IMPA1 ERBB3 TP53
PNP FGFR2 VAPA PCNT TLR4 ADARB1 PSMB8 HOXD13 PHF6 NFE2 FKBP5 NFIA NCF1 THRB CKM TMEM70 ASMT TMEM132D PKNOX2 COL8A2 ATXN1 PHRF1 DOK7 NKX2-5 EN2
NHLRC1 MAT2A GRIK2 PCDHA1 IGF1 WWC1 CLOCK ASPM PNPLA2 MMADHC CREM MAPT GRK2 HIF1A CCSER1 BCL9 TSC1 PER3 FHL1 ABCC1 FOXO3 PALB2 ALG1 PGR NTRK1
ITIH1 F8 WNT2 DGKH CSMD1 ELN NTRK2 PRTN3 HLA-DRB1 CCKBR NDUFV2 MCFD2 HTR2A FABP5 RPS6KA2 CXCR4 ST8SIA2 MDGA1 APTX YWHAG CACNA1C MC1R CLN6 ATG16L1 TSHB
COL4A3 CDKL5 SLC6A4 BCS1L EP300 PTGDS PMM2 IFN1@ IL6R IL2RG CYP7A1 UBIAD1 TRPV6 OBSL1 DDC RNU4ATAC TRIM32 ITGA2B EPHA5 BMAL1 RP1L1 SLC19A2 MET SLC6A5 DLX6
GABRB2 SPOCK3 SLC1A3 NTS TBXAS1 SYN3 BRD1 IL7 INS HTR1D CHGB PRKCZ ADCY8 DRD2 CLINT1 GSK3A TNFSF10 HNF1B CRY1 TMCO1 GABRA1 TREM1 CRHR2 MMP10 SPR
ALOX12 PAWR WRN LASP1 MAP2K1 MT-ATP6 AMACR ADCYAP1 LDLR TFAP2A RACK1 PSMD9 IFNG FASLG CLCN7 ADRA2A NOTCH4 TSNAX CD40LG AP2S1 GRIN2D PDGFRB RGCC GLO1 OTX2
STIL PLA2G6 IRF6 DUSP1 BRCA2 SERPINF1 AMY1A GRIK1 KIAA0040 GNAL PNKD NEFL CREBBP SLC18A2 COL25A1 COL2A1 SKI EDN1 ABCB11 C9orf72 DISC1 CLPB AVPR1A RYR2 CYB5A
CD69 XDH FGF2 GABRA5 TNFSF4 JPH3 NPY IGHE TRPV4 GABRB1 APOE FAT1 DRD1 PEX7 IKBKG NCS1 SP4 SLC25A13 MIR122 OTC SLC1A1 PKM AIRE KMO LMX1B
CHD8 NLGN3 AHR CTLA4 GFER JAK3 MMAB LDHA NGFR FABP7 RGS4 MAOB HERC2 NRXN3 CSF3R SELP BRK1 FGF23 TACR2 SLC35A2 KIF17 FNDC3A CCL22 CNTNAP5 BHLHE40
TH EPG5 DCD ADAR GRIA4 MAGI1 HBA1 PTGS1 DIRAS2 AGTRAP MAT1A NOLC1 MAN1B1 HAGH NR5A1 FGF9 B4GALT1 NGB NOTCH1 SLC22A3 WNT1 NR3C1 GNB3 IL17A IFNGR1
PAH SLC6A3 SCN11A PDSS1 GAD1 CDH11 PEX13 YWHAH DSP FERMT1 CRHBP MAOA SLC18A1 IL1RAPL1 PWAR5 PJVK MTRR SEMA3D NF1 SLC6A2 GPX1 KIT PROS1 ACADS TGFB1
HRH2 HTR2C FBN1 TRA PMM1 COG6 FUS AVPR2 DRD5 OPN4 MTFMT GPR50 BSCL2 GHR KCNJ11 CREB1 PDLIM1 ANKK1 JAG1 PGAP3 TTR HCRT HJV ARFGEF2 BCR
CR1 CAT JAK2 GPC3 RBCK1 G6PC3 APC PWAR4 COL8A1 ATRX ADIPQTL3 CD207 SELENON ALG6 AKAP5 MIR22 MYT1L ITIH4 HCAR3 CHAT MC5R DTNBP1 MCHR1 CFTR NR1D1
GABRA3 GPT CADM1 CD4 HAMP SLC2A2 EIF2S3 ADAMTS13 CASR MAGI2 PRNP PTEN AFF2 PPARGC1A SCO2 BRAF CLDN16 SOD2 NDST3 CASP3 MTNR1B NAPG RAF1 ATP2A1 TMPRSS4
DUSP6 GADL1 CCK CDH13 CFH MYD88 CALR SCN4A TNNC1 DMRT1 DTNA PYY NTF3 NRIP1 PSAP DNAJB1 GRIN2A CRHR1 NPAS3 IGF2 FMR1 HOXA1 SACS FADS2 MCL1
SMPD1 PON1 PROP1 GRIN3A SOX3 GRN TMLHE LEMD3 ALDH2 LHX5 NEDD4L NEWENTRY CCKAR GJB3 COG4 SEZ6L GBE1 GH1 BCL2 ABAT DORIP1 PPARD SYN2 SLC39A4 PRRT2
SCN4B AGK OXTR COL4A4 LGSN SLC35A1 CDH7 GPR78 FOXP2 CAMK2A GMIP CD40 XCL1 SGCE CNP GRIK4 HTR1B SERPINE1 PRODH VWF NCAM1 KCNV2 FOS PRKN PGM3
SHANK3 ATP7B PICK1 ARRB2 GRK3 ZNF804A GCLM CCNO TNFRSF1B STAR TFE3 GSTM1 FOXG1 GRIA3 POR TBP ERVW-1 UTS2B COCH B3GLCT EDNRA CCNQ SOS1 MPPE1 RGN
TAC1 ACE2 SEMA7A PLAU OXT NPPC TNNI3 FGFR1 ANG PRKCA S100A2 LINGO1 SCN5A SYNGR1 IRS2 ADRA2C CYP1A2 SLIT3 TBXA2R TYMP CRP ADCY3 CSNK1E F7 MCOLN1
NLGN4X TCHH DYX8 SYNJ1 RAPGEF1 FOXC2 OPRM1 FTL IQSEC2 CHRNA7 TPH1 VCP NFKB1 ROBO2 ESR1 SSTR5 DBH PCLO TCF7L2 UBE2H TOR1A RAB40AL LMNA AVPR1B RNASET2
LGI1 PDLIM5 GAL IMPA2 LAMP2 PGM1 NFKBIL1 RPS3A CRH GRIA1 AKT3 ATF5 IGFBP1 S100A10 STS HTR4 TMEM237 NPAS2 ASIC2 GNA11 CYP11B1 PTH MPO NTRK3 JAG2
PPP1R1B SLC6A19 COL4A1 NPHS2 USP46 CNR2 GABRE SLC25A4 CNTNAP2 CBS PRKAB2 ALK NLRP3 GALT ADCY9 OPA3 CDCA7L FTO OPRL1 NQO1 NPSR1 TAAR6 SLIT2 TLR2 GATA1
GRIA2 RETN WDR35 PDYN GRIN2B HTR3A SP1 IL1R1 BDNF KANSL1 GRIK3 DLGAP3 SCN8A FAS DLG1 NOS2 BMP2 RFT1 MBL2 EGF SUCLG1 TNF MICU1 SIGMAR1 SLC6A8
SOD1 NR4A3 PEX16 MMACHC DOCK9 DSCAM CHRNA5 CNBP YWHAE MTOR NAA10 MBD1 RB1 AGPAT2 TENM4 APOB IL1B CHRNB3 CCL2 ACTN3 STX16 TF GJA1 NOTCH3 EGFR
ALMS1 LRBA CD38 GSTT1 LRRK2 CHRFAM7A IRS1 COQ10A ERBB4 SHANK2 APOA1 HES6 TRPM2 DHCR7 DYSF HSP90B1 UCP2 HOXD12 DRD4 POMT1 PTCHD1 CHRM1 F5 SCN1A GJC2
RTN4 ABCB1 AVP HMOX1 CHRNA2 PDE4B NPHP1 MIF ARTN FAM20C CC2D1A ARX HCRTR1 HSD17B6 ADGRL3 PRKAR1B PLA2G4A TRAC POLG DGKZ SHANK1 REEP5 RBFOX1 MTHFR CHRNB2
CYP2C19 CNTFR GFAP CYP19A1 ADCYAP1R1 S100A8 FABP4 TEF FREM3 NRG1 DAO REST BIRC3 CCDC28B AAAS NPR2 MMP9 AFG1L CNTN4 VEGFA LTA PER2 FTCD TM4SF20 HRH1
PCNA AKT1 GCDH HSPD1 IL1RN MT-CO3 MLLT3 FXN SCN9A CHRM2 ABCA13 MIR212 ATP2C1 CIT SOCS2 PSMD14 BECN1 TSPO HCRTR2 TLL2 ITGA2 SLC17A7 TRIM37 RBM10 FABP3
GRM1 SOCS1 MAGEL2 DLX5 PEX12 BAIAP3 APP ZNF365 DPYSL2 HAND2 FYN KCNJ2 GLRB SLC46A1 DRD3 PCSK9 PABPN1 STAT3 IFNA2 MBD5 PTGS2 MS4A1 DAOA ADRA1B ALG11
SLC35A3 P2RX7 TSC2 LARS2 XK XBP1 SMARCAL1 PRKRA TBX3 BAIAP2 FOXF1 ADORA2A FAAH DOLK HSPA5 CA2 ALG12 COMT PLA2G2A SEPTIN11 HSD17B10 HTR1A FLG GRM7 OPRK1
TNFSF11 RELN NTNG2 GABRA2 TPH2 PHKG2 HMGXB4 AR MYH9 FADD PECAM1 UPP2 NTNG1 CXCL8 IL10 CPLX2 PTP4A1 DNAAF4 ADRB2 KDM4C AMD1 LEPR IFNL1 AQP2 MOG
BICC1 MASP2 CBL TACR1 MECP2 SAA1 PDGFRA HFE MT-TL1 GSTP1 CRY2 ATM GABRG2 SCN2A ALPL GABPA GAP43 ZRANB3 COG7 RAP1A SHOX BACE1 NGF DNMT1 B3GALT6
SELENBP1 DAOA-AS1 IHH OTOF CACNA1F PANK2 HMGB1 PRKCG VAMP7 TSC22D3 SRRM4 NDEL1 FAN1 SEMA3A NRXN1 SNAP25 EGR3 ITGB3 SLC2A1 CPT1A SRCAP PNKP EGR2 IL12A FLNA
HOXD11 ATF4 VAMP3 TYROBP SPRED1 NMNAT1 RUNX1 ENO2 NOTCH2 RGS2 PI4KA KIAA0319 CTNND2 ADRB3 VGF GAD2 DPYD NDP SRD5A2 RANBP2 YARS1 ACE MRE11 PER1 ARSB
IL11 NNMT NOD2 PAX6 TNFSF13 CDKN1B ST3GAL1 ELOVL4 BIRC2 OPA1 DIO2 TWIST1 PAFAH1B1 MT-TW ADIPOQ H19 CXCL10 SPI1 CARTPT ZBTB20 IL6 LEP GOT1 TFAP2B DPAGT1
PRKAA2 LZTR1 SOCS3 SST VDR FOXP3 GRM3 PI4K2B GRM8 ALG3 ITGAM GHRL PLP1 CASP8 GABRA6 DIABLO GDNF RPL10 DNMT3A IGFBP2 TNNT1 FOSB EPM2A XKR4 MC4R
VHL MOGS ITIH3 DMPK BCL2L1 SRXN1 HNF4A NOS1AP IL18 AQP4 ADAM10 SRR PPP3CC CCL17 AGGF1 NDE1 PHGDH CRYGD GNB1L HTR6 MEF2C EFEMP2 KRT16 CMYA5 CSF1
SIRT1 KCNIP4 PTPRR ZEB2 ANXA2 TNFRSF1A PEX6 SLC16A2 HIBCH KCNJ10
